tryptophan synthase activity
Saccharomyces cerevisiae S288C, Gene Ontology annotations

Catalysis of the reaction: L-serine + (1S,2R)-1-C-(indol-3-yl)glycerol 3-phosphate = L-tryptophan + glyceraldehyde 3-phosphate + H2O.

Identifier: GO:0004834
Parent terms: is a hydro-lyase activity
Aspect: molecular function
Evidence codes: IDA direct assay; IEA electronic annotation; RCA reviewed computational analysis

Genes annotated directly (1):
- TRP5 (tryptophan synthase TRP5): enables, IDA PMID:391563; IDA PMID:6342605; IEA; RCA (part of chorismate metabolic process; occurs in cytosol; has input L-serine zwitterion; has input (1S,2R)-1-C-(indol-3-yl)glycerol 3-phosphate(2-); has output water); 2 more
